DBP (D-box binding PAR bZIP transcription factor)
Homo sapiens, RegNetwork

Targets (8):
- ACKR1 (atypical chemokine receptor 1 (Duffy blood group))
- ALDOB (aldolase, fructose-bisphosphate B)
- CEBPA (CCAAT enhancer binding protein alpha)
- CYP3A4 (cytochrome P450 family 3 subfamily A member 4)
- CYP7A1 (cytochrome P450 family 7 subfamily A member 1)
- EP300 (EP300 lysine acetyltransferase)
- HLF (HLF transcription factor, PAR bZIP family member)
- TEF (TEF transcription factor, PAR bZIP family member)
